Relations of Homo sapiens MIRLET7C in curated interaction databases, through Pathway Commons

MIRLET7C interacts with ADARB1 (BioGRID) [PMID 28431233]; AIMP1 (BioGRID) [PMID 28431233]; AIMP2 (BioGRID) [PMID 28431233]; APOBEC3B (BioGRID) [PMID 28431233]; ATF1 (BioGRID) [PMID 28431233]; ATXN2L (BioGRID) [PMID 28431233]; C1QBP (BioGRID) [PMID 28431233]; CHERP (BioGRID) [PMID 28431233]; CPSF1 (BioGRID) [PMID 28431233]; CPSF6 (BioGRID) [PMID 28431233]; DARS1 (BioGRID) [PMID 28431233]; DDX1 (BioGRID) [PMID 28431233]; DDX21 (BioGRID) [PMID 28431233]; DDX3X (BioGRID) [PMID 28431233]; DHX36 (BioGRID) [PMID 28431233]; EDC4 (BioGRID) [PMID 28431233]; EIF2AK2 (BioGRID) [PMID 28431233]; EPRS1 (BioGRID) [PMID 28431233]; ERAL1 (BioGRID) [PMID 28431233]; ESRP1 (BioGRID) [PMID 28431233]; FAM98A (BioGRID) [PMID 28431233]; FUS (BioGRID) [PMID 28431233]; G3BP2 (BioGRID) [PMID 28431233]; GRSF1 (BioGRID) [PMID 28431233]; HNRNPA0 (BioGRID) [PMID 28431233].
MIRLET7C interacts with HNRNPA1 (BioGRID) [PMID 28431233]; HNRNPA2B1 (BioGRID) [PMID 28431233]; HNRNPA3 (BioGRID) [PMID 28431233]; HNRNPF (BioGRID) [PMID 28431233]; HNRNPH1 (BioGRID) [PMID 28431233]; HNRNPH2 (BioGRID) [PMID 28431233]; HNRNPH3 (BioGRID) [PMID 28431233]; HNRNPK (BioGRID) [PMID 28431233]; HNRNPL (BioGRID) [PMID 28431233]; HNRNPM (BioGRID) [PMID 28431233]; HNRNPR (BioGRID) [PMID 28431233]; IARS1 (BioGRID) [PMID 28431233]; IGF2BP1 (BioGRID) [PMID 28431233]; IGF2BP2 (BioGRID) [PMID 28431233]; IGF2BP3 (BioGRID) [PMID 28431233]; KARS1 (BioGRID) [PMID 28431233]; KNOP1 (BioGRID) [PMID 28431233]; LARP7 (BioGRID) [PMID 28431233]; LARS1 (BioGRID) [PMID 28431233]; LIN28A (BioGRID) [PMID 28431233]; LIN28B (BioGRID) [PMID 28431233]; LRPPRC (BioGRID) [PMID 28431233]; MARS1 (BioGRID) [PMID 28431233]; MATR3 (BioGRID) [PMID 28431233]; MSI1 (BioGRID) [PMID 28431233].
MIRLET7C interacts with MSI2 (BioGRID) [PMID 28431233]; NOL6 (BioGRID) [PMID 28431233]; NONO (BioGRID) [PMID 28431233]; NUDT16L1 (BioGRID) [PMID 28431233]; NUDT21 (BioGRID) [PMID 28431233]; NUFIP2 (BioGRID) [PMID 28431233]; PDCD11 (BioGRID) [PMID 28431233]; PLOD1 (BioGRID) [PMID 28431233]; PTBP1 (BioGRID) [PMID 28431233]; PTBP3 (BioGRID) [PMID 28431233]; PUF60 (BioGRID) [PMID 28431233]; PURA (BioGRID) [PMID 28431233]; QARS1 (BioGRID) [PMID 28431233]; RARS1 (BioGRID) [PMID 28431233]; RBFOX2 (BioGRID) [PMID 28431233]; RBM12B (BioGRID) [PMID 28431233]; RBM14 (BioGRID) [PMID 28431233]; RBM14-RBM4 (BioGRID) [PMID 28431233]; RBM4 (BioGRID) [PMID 28431233]; RBM4B (BioGRID) [PMID 28431233]; RBMS2 (BioGRID) [PMID 28431233]; RTCA (BioGRID) [PMID 28431233]; RTCB (BioGRID) [PMID 28431233]; SART3 (BioGRID) [PMID 28431233]; SF3A1 (BioGRID) [PMID 28431233].
MIRLET7C interacts with SF3B1 (BioGRID) [PMID 28431233]; SF3B2 (BioGRID) [PMID 28431233]; SF3B3 (BioGRID) [PMID 28431233]; SF3B4 (BioGRID) [PMID 28431233]; SFPQ (BioGRID) [PMID 28431233]; SPOUT1 (BioGRID) [PMID 28431233]; STRBP (BioGRID) [PMID 28431233]; SUGP2 (BioGRID) [PMID 28431233]; SYNCRIP (BioGRID) [PMID 28431233]; TAF15 (BioGRID) [PMID 28431233]; TENT2 (BioGRID) [PMID 28431233]; TRA2A (BioGRID) [PMID 28431233]; TRA2B (BioGRID) [PMID 28431233]; TUT4 (BioGRID) [PMID 28431233]; TUT7 (BioGRID) [PMID 28431233]; U2SURP (BioGRID) [PMID 28431233]; UPF1 (BioGRID) [PMID 28431233]; UTP20 (BioGRID) [PMID 28431233]; YBX1 (BioGRID) [PMID 28431233]; YBX2 (BioGRID) [PMID 28431233]; YBX3 (BioGRID) [PMID 28431233]; ZFR (BioGRID) [PMID 28431233]; ZNF346 (BioGRID) [PMID 28431233].